# Rab guanyl-nucleotide exchange factor activity (GO:0017112)

Organism: Drosophila melanogaster
Source: FlyEnrichr library GO Molecular Function 2018
Set type: genes annotated to a Gene Ontology molecular function

Genes (23):
SIDL, Rab3-GAP, Als2, CG18659, Bet3, Rab3-GEF, Rich, brun, strat, ca, pns, Bet5, Rabex-5, Crag, CG3309, Trs31, Mon1, Gapvd1, Trs23, Sbf, CG1116, Ccz1, spri
